Organism: Homo sapiens
Source: Probes & Drugs

Targets (4):
- AURKA (aurora kinase A): biochemical pActivity 4.64
- CCNA2 (cyclin A2): biochemical pActivity 5.72
- CDK2 (cyclin dependent kinase 2): biochemical pActivity 5.72
- TTK (TTK protein kinase): cellular pActivity 7.22

Compound: CHEMBL3109933
